regulation of lateral mesodermal cell fate specification
Rattus norvegicus, Gene Ontology annotations

Any process that modulates the frequency, rate or extent of lateral mesoderm cell fate specification.

Identifier: GO:0048378
Synonyms: regulation of lateral plate mesodermal cell fate specification
Parent terms: is a regulation of mesodermal cell fate specification
Regulates: regulates lateral mesodermal cell fate specification
Aspect: biological process
Evidence codes: ISO sequence orthology

Genes annotated directly (2):
- Bmpr1a (bone morphogenetic protein receptor type 1A): acts upstream of or within, ISO
- Fgfr1 (Fibroblast growth factor receptor 1): acts upstream of or within, ISO
